positive regulation of mitotic metaphase/anaphase transition
Xenopus laevis, Gene Ontology annotations

Any process that activates or increases the frequency, rate or extent of the cell cycle process in which a cell progresses from metaphase to anaphase during mitosis, triggered by the activation of the anaphase promoting complex by Cdc20/Sleepy homolog which results in the degradation of Securin.

Identifier: GO:0045842
Synonyms: up regulation of mitotic metaphase/anaphase transition; up-regulation of mitotic metaphase/anaphase transition; upregulation of mitotic metaphase/anaphase transition
Parent terms: is a regulation of mitotic metaphase/anaphase transition; is a positive regulation of mitotic nuclear division; is a positive regulation of mitotic sister chromatid separation; is a positive regulation of mitotic cell cycle phase transition; is a positive regulation of metaphase/anaphase transition of cell cycle
Regulates: positively regulates metaphase/anaphase transition of mitotic cell cycle
Aspect: biological process
Evidence codes: ISS sequence or structural similarity

Genes annotated directly: acts upstream of or within, ISS (4):
plk1.S, cul3.L, nsmce2.L, cul3.S
